Organism: Gallus gallus
Source: Gene Ontology annotations
Aspect: molecular function
Evidence codes: IEA electronic annotation; ISS sequence or structural similarity

Genes annotated directly (1):
- GLUD2: enables, IEA; ISS

GO term: L-glutamate dehydrogenase [NAD(P)+] activity
Catalysis of the reaction: L-glutamate + NAD(P)+ + H2O = 2-oxoglutarate + NH4+ + NAD(P)H + H+.
Identifier: GO:0004353
Synonyms: L-glutamate:NAD(P)+ oxidoreductase (deaminating)
Parent terms: is a amino-acid dehydrogenase [NAD(P)+] activity
Child terms with annotated genes: L-glutamate dehydrogenase (NAD+) activity (1); L-glutamate dehydrogenase (NADP+) activity (1)
